Organism: Homo sapiens
Source: Enrichr library CellMarker 2024
Set type: marker genes of a cell type
Resource: http://bio-bigdata.hrbmu.edu.cn/CellMarker/

Genes (14):
CD34, CDH5, CLDN5, ENG, FABP5, KDR, MCAM, PECAM1, PLVAP, PTPRB, RAMP2, SELE, SELP, VWF

Gene set: Endothelial Cell Stomach Human
